Fli1 (Fli1 proto-oncogene, ETS transcription factor) (part 4 of 5)
Mus musculus, TFLink, small- and large-scale evidence

Targets, continued:
Psen1, Smc3, Itga5, Pola2, Gde1, C5ar2, Zfp652, Pdik1l, Syt1, Eif4e3, Tex46, Zkscan7, Grik5, Spaca9, Bloc1s4, Tti2, Gabpa, Rsph6a, Mrps22, Polr2k, Pspc1, Ldhd, Dennd2c, Arhgap44, Cd2,
Golga2, Serinc1, Zpr1, Ikzf4, Chfr, Nr2c2, Ascl4, Mycbpap, Slco4a1, Cabp4, Ppp1cb, Ccdc136, Taz, Pptc7, Snupn, Fmc1, Prl7a1, Rnd1, Vgf, Ufsp1, Adam10, Stx3, Nisch, Klhdc8b, Rptn,
Nfkbia, Trav7-1, Zfp748, Rusf1, Stard7, Bckdk, Fip1l1, Mtfmt, Ei24, Gcnt2, Cnot11, Dock10, Armc10, Naaa, Traj52, Rgma, Gtf2h1, Nnat, Rnaseh2a, Il4ra, Cd300e, 6030452D12Rik, Asap2, Tapt1, Atf4,
Muc19, Rbm12, Kel, Naip6, E2f8, Vdac2, Nxph3, Ncoa7, Scgb2b21, Zfp27, Ttc4, Spata24, Lekr1, Mmp19, Krtap28-13, Edem3, Wdr59, Wwtr1, Parn, Scgb3a2, Gm10959, Bcan, Osbpl8, Odad3, Ywhah,
Abhd17c, Rpp38, Pwwp2b, Nin, Phf10, Kcna1, Synj1, Rbbp4, Cldn19, Sipa1l3, Etnk2, Ephx3, Sod2, Tfdp2, Clcc1, Dnaja1, Jkamp, Rdh5, Erap1, Glb1l2, Pdcl, Rbm15b, Lurap1, 6030498E09Rik, Tmem35b,
Taf15, Uba6, Popdc2, Asb7, F10, Zhx2, Sall4, Ppp1r9b, Kif6, Chkb, Prickle4, Rab6b, Egfem1, Relch, Megf11, Pdcd11, Taf12, Npb, Cdk7, Dzip1l, Trav6n-6, Tmem184b, Pwp1, Cdhr4, Cyp2w1,
BC016579, Nans, Nedd8, Pabpc4l, Plgrkt, Sfxn3, Hdhd3, Trbv23, Mrps21, Tmed3, Fbxw9, Timmdc1, Cyba, Asphd2, Gm10521, Smim13, Zfp821, Bcl6b, Lats2, Ascc1, Gfod1, Eif5a2, Tomm34, F2rl2, Tnfrsf21,
Rilpl1, Gpr137b, Aph1c, Donson, Zfp764, CK137956, Prr14l, Sf3b2, Zfp280c, Rpl6, Kat6b, Prdx4, Phc2, Dnd1, Carm1, Phactr4, Plagl2, Creb3, Iqch, Timm17a, Ppp1r12b, Gemin8, Cap2, Kdm8, Oser1,
Nrros, Abtb3, Ephx4, Abcd1, Jpt2, Aarsd1, Zcchc4, Rab11fip3, Ccnj, Pafah1b2, Fimp1, Ptprt, Ptpn2, Cdc73, Anapc11, Sipa1l2, Tmc8, Mbnl1, Elf5, Ptgs2, Cxcr6, Sarnp, Ano7, Fnip2, Pcdhga5,
Mcm4, Igfbp4, Ighv14-4, Psmb5, Uckl1, Gng2, Pigo, Stmn1, Atp1a3, Dcaf7, Rps6kc1, Dnajc3, Fhl4, Fbxo34, Hlx, Tspyl4, Psmd13, Ccdc90b, Oas1e, G430095P16Rik, H2ac12, Ctnnd2, Kpna1, Gle1, Cd81,
Plcd3, Lrig1, Atp8b4, Yipf6, Arhgap17, Pcdhgb6, Sema5b, Hal, Amz1, Hnmt, Hexb, G430049J08Rik, Rad54l2, Sulf2, Rarres1, Aire, Zfp217, Prodh, Vps41, Ighv5-2, Bmf, Prpf40b, Adk, Sbsn, Lrrtm2,
Leng8, Xiap, Lax1, Ap5m1, Tbc1d22a, Dcun1d5, Zfp948, Atxn7l3b, Rpl23, Ccdc137, Terf2ip, Tspan18, Erp44, Ybx1, Ccdc134, Vps11, Ppp1r35, Klhl22, Tln1, Sh2d1b1, Ppp3r2, Cdc42ep4, Lhfpl5, Klf2, Mfhas1,
Mtco2, Tlcd1, Sbds, Pdss1, Ptger3, Pdlim2, Dnaja4, Strap, Eif4e2, Zfp961, Zfp512, Pgpep1, Btk, Letmd1, Znhit1, Tesmin, Tjap1, Acadm, Dnajc27, Dhx57, Btbd2, Snai2, Ak6, Star, Gm19684,
Fbxl6, Drc11l, Fndc1, Cpsf6, Rtbdn, Rasa3, Ppp1r3g, Cbx4, Chst12, Ceacam10, Epb41l5, Ccl4, Tbkbp1, Psmd6, Ercc1, Dctd, Ddx3x, Plin4, Morn4, Ptpra, Tet1, Amph, Rasgrp3, Micall1, Tax1bp3,
Atp5mg, Orc4, Hmgb2, Vps13a, Trmo, Saraf, Laptm4b, Gm10217, Castor1, Lipo3, Dynll2, Atxn7l1, Gpn2, Vapb, Prpf4, Mycl, Tmsb10, Aars2, Tmem132b, Epas1, Six1, Mgam, Lsm1, Kcnb1, Nr6a1,
Spata9, Stab1, Aqp9, Mcidas, Cbln3, Igsf10, Klra2, Synm, Bfar, Myzap, Tnfrsf9, Pinlyp, Hc, H2ac7, Sv2b, Isca1, Enkur, Thap3, Tulp4, Prpf4b, Fkbp1b, Ptrh2, Cttnbp2nl, Grn, Cyp2c23,
Dnajc21, Samd9l, Kat6a, Sh3glb2, Szrd1, Ankrd55, Rab33b, Cnep1r1, Yae1d1, Tepsin, Zfp943, Nim1k, Plek2, Fam171a2, Gm20537, Ttc39b, Stac3, Grin1, Fn3k, Anks6, Htra3, Fads2, Rpl32, Trem2, Igkv1-88,
Apcs, Hoxc10, Ino80, Upf1, Mtap, Usp20, Fam228b, Lefty2, Prcd, Stc2, Fgfrl1, Nek2, Tspyl5, Cd2ap, Nras, Upp1, Hnrnpdl, Gid8, Nedd9, Sft2d2, Mettl22, Hyal2, Lyrm4, Ark2n, Tyrp1,
Kcnj13, Cstdc4, Mink1, Tmem223, Or2j3, Pld4, Fcf1, F7, Sh3gl3, Cd226, Or7g30, Rnf126, Or6k2, Mrpl54, Ttll2, Mblac1, Pigb, Zfp418, Nme4, Taf4b, Gk, Rps17, Zcchc9, Mpig6b, Nav3,
Ammecr1l, Gstz1, Ulbp1, Crls1, Arhgap23, Lnpk, Dnajc6, Scn11a, Lrfn4, Ssu2, Scgb1b3, Dhx34, Zfp366, Chd1l, Crtc3, Klhl8, Lmo3, Ppia, Adipor1, Vmn1r89, Apex1, Castor2, Or51h1, Megf10, Or8b38,
Xk, Mrpl13, Lysmd3, Zbtb7a, Glis2, Dlk1, Ntn3, Vmn1r70, Eif2ak4, Gm20441, S1pr2, Pros1, Fam149a, Dhx33, Dynlt4, Ctxn2, Vmn1r212, Rab12, Ifi35, Ak1, Pmpcb, U2af1, Xpa, AI987944, Pdzrn4,
Ankrd2, Snx2, Cpt2, Trp53i13, Gstt1, Gm8220, Mtpap, Lipa, Thsd4, Ap1s1, Sebox, Glp1r, Atp23, Samd4, Zfp580, Prl2c3, Cd40, Gdap1, Ndufaf8, Cdon, Elmod3, Tex36, Elf2, Epb41l2, Pgghg,
Armc12, 4930523C07Rik, Lzts2, Slc20a1, Cad, Ski, Abca12, Hddc2, Pdzd11, Pde12, Lpcat1, Rps6ka5, Zfp266, Stil, Cdkn3, Mdh1b, Mthfd2, Usp4, Rab8a, Aadacl4, Rad9a, Arhgap11a, Maml2, Mrln, Fblim1,
Gna12, Fzd8, Cyp21a1, Serbp1, Plxnb1, Psd, Prkab2, Utp14b, Mmp24, Rai1, Wscd1, Sp2, Axdnd1, Or10g7, Gosr1, Sfr1, Synj2, Shtn1, Tmod2, Atcay, Vps16, S1pr5, Trp53inp1, Amotl1, Tfcp2l1,
Suclg1, Mfsd6l, Tasl2, Vamp4, Ttll10, Rps8, Dhrs11, Gm10964, Eps15l1, Dpp7, Hdx, Pcbp2, Slc35f6, Mier3, Homez, Mtpn, Ubox5, Zfp648, Srgap2, Commd9, Bcat1, Spsb4, Gm17571, Sugt1, Spink8,
Loxl3, Tmem192, Pan2, Rpl3, Clic3, Osbpl3, Myl7, Ppp1r10, Nsmf, Gorasp2, Zfyve26, Extl2, Yipf3, Lrrk1, Plcxd1, Mertk, Tafa3, Sorbs3, Or52m1, Muc3a, Trappc2, Cox7b, Adamts17, Skic8, Vpreb1a,
4932414N04Rik, Gstt3, Sac3d1, Prpsap1, Cisd2, Ces3b, Glg1, Casq1, Tlr3, Cd33, Zbtb1, Sephs2, Pkig, Vash1, Hint3, Rubcnl, Gm14412, Rsph3a, Calm3, Egf, Clec4a4, Acta2, Creld2, Entpd1, Snrpe,
Mepce, Ulk4, Cacna2d3, Cmah, Suclg2, Epor, Bbs12, Hnrnpk, Zcchc8, Lima1, Ifitm6, Rps27l, Efcab6, Ube2z, Krt28, Sntb2, Calhm5, Edrf1, S100a4, Cd300lg, Echs1, Shc1, Heatr4, Fcgr2b, Foxn3,
Psat1, Plcb3, Cdc34, Cops4, Tgfbi, Fcrlb, Fmo2, Ints11, Pam16, Dusp1, Ric8a, Ctu1, Trim23, Tdrp, Kctd17, Ndufa12, Fgf15, Fcrl5, Coq6, Polr1h, Fance, Arhgap40, Gtf2e2, Zfp516, Cbr3,
Atp2a3, Slc35b4, Pdcl3, D1Pas1, 4930553M12Rik, Mab21l1, Atp6v1g3, Cep131, Galns, Unc119, Dll1, Etl4, Parp12, Dhrs13, Dusp11, Prdm9, Aqr, Snx31, Sdr16c5, Usp50, Uap1, Ccm2l, Foxo6, Vmac, Skor1,
Rundc1, Sympk, Brwd3, Krtap19-4, Pgr15l, Dclk1, Rtn2, H2bc7, Zbtb32, Hspa9, Rcc2, Garre1, Alg1, Gm527, Pxdn, 4930544D05Rik, Abraxas2, Cpsf1, Myh9, Prkaca, Uvrag, Helb, Glt6d2, Atoh7, Ptpn4,
Fahd2a, Syngap1, Pnpla7, Tra2a, Pde10a, Ntpcr, Wdr19, Garin5a, Acaa1a, Uhrf1, Fam90a1a, Tsc1, Tbc1d22b, Immt, Kdm3b, Smim10l1, Gm3336, Irf2bp2, Gm29427, Zfhx3, Mrgprh, H1f3, Ctss, Gm9, Mctp1,
Pate10, Ak9, Ppp2cb, Vpreb1b, Ndufa9, Tmem41b, 1600014C23Rik, Zfp746, Prodh2, Hmgb3, Fam170a, Cdkl3, Ssr2, Cntrl, Rbm19, Fndc11, Rab30, Asxl1, Slc16a13, Scin, C1ra, Trpm4, Ywhab, Mtrex, Socs6,
Ing3, Ttyh1, Mrpl22, Mrps15, Fam124a, Smcr8, Cops8, Acp2, Tceanc, Nfil3, Slc25a11, Prpf6, Haus8, Gm20518, Kansl2, Ttll11, Rph3a, Il2ra, Gm3164, Ighj1, Dpp3, Eps8l2, Zng1, Zfp532, Mfsd1,
Usp47, Fcgr3, Tmem126b, Grk5, A230052G05Rik, Mtch2, Mlx, Mutyh, Mrpl21, Ak4, Mettl25b, Rapgef2, Sco1, Ccdc85a, Ly6e, Pomt1, Cyp26b1, Sfxn4, Cdan1, Ptprz1, Gm13889, Wfdc2, Sim2, Zcwpw1, Pmaip1,
Npas1, Arl8b, Ola1, Rab6a, Gm14443, Gm9958, Vmn1r4, Zfp239, Tmem200a, Ripk4, Gmnn, Aunip, Hacd4, Rprd2, Tor2a, Ptprcap, Dynll1, Cuedc1, Ttc27, Nck2, Hira, Slc24a5, Serhl, Cbll1, Acot5,
Lilrb4b, Stard4, Pnldc1, Luzp2, Tjp3, Krcc1, Gemin2, Simc1, Ubap1, Sdhc, Spns1, Traj25, Klb, Tent5b, Manf, Smad2, Vps35, Nop58, Bzw1, Eef1e1, Rcbtb1, Prdx5, Snf8, Rangap1, Nefl,
Gtpbp6, Selenof, Kdm2b, Atg101, Czib, Slc2a5, Prorp, Adm2, Ercc2, Minpp1, Esyt2, Gal, Matr3, Txndc16, Ninj1, Ngrn, Togaram2, Adgrg7, Lrpprc, Pmel, Ncdn, Pknox2, Txnrd1, Grm8, Fads6,
Tbce, Gm3667, Smim7, Rcbtb2, Ahctf1, Zfp653, Unc50, Robo4, Znrf1, Slc17a7, Syn3, Rxfp4, Emilin1, Cfap20dc, Vrk1, Pfkm, Mrpl27, Rps26, Ect2l, Txn1, Naalad2, Otud7a, Bsg, Rbmx2, Inpp5f,
Sepsecs, Adam23, Fam47e, Ttc41, Atrnl1, Paqr7, Zzz3, Abl1, Mtss2, Ttc14, Calm1, Dnttip1, Spata33, Kcnab1, Gtpbp2, Serpinb1b, Klf15, Frmpd1, Tmprss5, Ctse, Plcd4, Tbrg1, Eef1a1, Ccdc177, Ikbip,
Rabif, Rnf39, Cd34, Gbp5, Rnft2, Ubl4a, Cd160, Acad10, Scarb1, Serpinb11, Nek5, 4930474N05Rik, Elp5, Col16a1, Slc22a21, Ugdh, Srsf4, Eml1, B4galnt2, Creg1, Dusp23, Kmt2d, Tex14, Timm29, Tubb4a,
Ncs1, Emd, Flcn, Egfr, Cend1, Mrpl1, Rtn4rl1, Aloxe3, Ubald2, Rad23b, Thumpd1, Per1, Plekha2, Ppih, Fbxl16, Smagp, Rab2b, Mamdc4, Upf2, Frat2, Fam209, Dvl1, Cckar, Hook3, Riox2,
Iqub, Nek4, Lipe, Oxct1, Oosp1, Galp, Spmip9, Fuca1, Efr3a, Pdlim5, Ccdc51, Cep19, Pjvk, Zar1, Dennd5a, Akr1e1, Asph, Lamb3, Ramp1, Col6a2, Dnm1l, Lamp5, Pdcd7, Spata13, Slc25a51,
Cux2, Nrxn2, Stard5, Clta, Naa35, Spata18, Vwa8, Dnajb13, Spaca7b, Ksr2, Mpv17l2, Pde3b, Cxcr1, Myo1h, Sirt1, Snx17, Zfp707, Adprs, Amigo1, Adcy4, Gstk1, Obi1, Muc2, Slc4a5, Six3,
Sec23b, Fmo1, Ppig, Papln, Megf6, Efna5, Tmbim1, Abcb4, Atg16l2, Gabarap, Pclo, Marco, Dazap2, Pmp22, Slc38a2, Emc10, Mybphl, Acacb, Acer1, Tm7sf3, Nccrp1, Cyp2d22, Las1l, Pon1, Ube2k,
Or52a33, Cemip2, Irak1bp1, Gpaa1, Srcap, Itgb5, Kbtbd3, Lpar2, Meaf6, Kcnc2, Chst15, Srgap3, Il4, Snrpf, Nop10, Ddx54, Ube3b, Gm5468, Tac1, Ccr9, Myl4, Syngr4, Ints4, Tnfaip3, Nup85,
Nrm, Cnot12, Tmem222, Atp5mc1, Calca, Rpp25l, Cldn15, Rps27, Stat5b, Ube2t, Vipr2, Fkbp1a, Trim58, Enoph1, Sox11, Icam5, S100a1, Cx3cr1, Decr1, Lrba, Selenoo, Ciz1, Dus4l, Plcl1, Sema4d,
Tmem127, Ptch2, Derl1, Tmem63a, 4933427D14Rik, Mien1, Adamts1, Isg20, Banf2, Napa, Col4a2, Iffo2, Shroom4, B3glct, Lyve1, Tmem267, Rraga, Itfg2, Art4, Gm10782, Adam22, Nop53, Scg2, Polg, Gfpt1,
Zfp759, Nip7, Slc17a8, Slc39a6, Or12j5, Kantr, Emc9, Osbp, Fam98c, Sh3pxd2a, Zfp616, Abhd12, Nol9, Arhgef6, Cd86, Cmss1, Foxm1, Stoml1, Gse1, Gm28308, Api5, Kmt5c, Aqp7, Smim5, Rrp15,
Dscaml1, Olfm4, Sc5d, Golga1, Mknk2, Gm10941, Eed, Adh6a, Plxna2, Pomgnt2, Gpr18, Ebf2, Commd5, Mpv17, Crcp, Pcdhgb7, Pdp1, Adgre5, Fos, Alas1, Plcl2, Msrb2, Mre11a, Nsfl1c, Gpd1l,
Clu, Pfkfb3, Wdpcp, Hspa13, Stk38l, Slc22a8, Trmt13, Skic3, Hook2, Thap11, Gm26920, Zfp868, Dlgap5, Tlk2, Clpb, Ppp1r27, P3h1, Rassf4, Rbmxl2, Dclk2, Gm7008, Zfp949, Stox2, Eif3i, Wdr5,
Gtpbp3, G3bp1, Camta2, Mycbp, Elk1, Prima1, Or2k2, Klhdc7b, Hmcn1, Rcor1, Pithd1, Ppp1r37, Tas2r136, Dynlt1, Mrps7, Nipal3, Depdc1b, Sema3b, Sars1, Pip5kl1, Cdc50a, Triml2, Setd7, Gm10234, Ndufaf4,
Arl14, Rap1b, Susd3, Scnm1, Mast2, Fancm, Elp4, Nat10, Pcdh7, Renbp, Bub1b, Asb15, Rps20, Klhl13, Prss40, Tmem245, Ca1, Zbtb20, Rufy4, Sez6l2, Gabra2, Vash2, Clrn3, Mttp, Mylk3,
Mis12, Cdk11b, Sfswap, Tbc1d1, Ccdc33, Gm20708, Tll2, 4931429L15Rik, Lce3f, Nefm, Clca4b, Dop1a, Gnl3, Sned1, Padi6, Cnr1, Leng1, Klf13, Ankrd12, Gm6034, Acot9, Smim11, Cstdc5, Tal1, Cobl,
Vamp5, Capn1, Zfp386, Lyar, Hspbap1, Tmem248, Capn2, Washc3, Sik2, Krtap13-1, Pex11b, Cc2d1b, Cd177, Mrps33, Nr1h5, Trnp1, Snrpd3, Or11m3, Dbn1, Skida1, Rnf121, Ociad2, Tpp1, 2610318N02Rik, Cd209b,
Park7, Entpd8, Rhebl1, Prdm10, Prkch, Llgl1, Zfp609, Nabp1, Plek, F13b, Zfp358, Ddit3, Apbb2, Mnmip1, Ttc22, Teddm2, Clcn7, Cdc23, Rock2, Dgkz, Vangl2, Or5ac25, Mtcp1, Or5an6, Pex6,
Izumo4, Nsmce2, Vars1, Zdhhc8, Tmem40, H2ac13, Krt75, Chrna1, Cpq, Senp7, Zfp61, Sult2a8, Traj56, Prex2, Trp53rka, Zfp28, Mrpl14, Cox8a, Gfi1b, Trem1, Atp6v0a4, Impg1, Rbfox2, Phf3, Pcp4,
Mpp7, Prg4, Crym, Cav3, Larp1, Man2b1, Zcchc14, Gm42791, Ccdc174, Xlr3b, Rab34, Cystm1, Ntng1, H2-D1, Gm11042, Cdyl2, Dnajc5, Veph1, Drc10, Tm6sf2, Tspan14, Ptges2, Cd3e, Septin14, Pabpc1l,
Ciita, Rarres2, Tgif2, 9430069I07Rik, Lbr, Lrig3, Dnal1, Shoc2, Gm17364, Fastkd3, Mlec, Ngly1, Vgll4, Porcn, Gpr85, Sin3b, Rhoj, Nr2e3, Ubfd1, Exosc1, Iqank1, Bpifa2, Mrpl53, Pls3, Pdcd6,
Tigd5, Ino80b, Lrrc9, Nfkbie, Plekho2, Nlgn1, Cytip, Gmppb, Gata3, Wrn, Ypel4, Sh3d19, Nfkb1, Mastl, Nherf1, Cyb5d1, Kif26b, Orai2, Sf1, Zdhhc5, Ptprb, Peli3, Ddx1, Lama3, Zfp382,
Igkv1-99, Syt12, Saxo6, Rdh9, Lrrc4b, Hspa14, Eaf2, Fgf23, Cdca4, Tmem114, Mydgf, Ascc2, Sec24a, Cotl1, Sufu, Mat2a, Bin1, Ehmt2, Exosc7, Tmem275, Azi2, 9530068E07Rik, Ddost, Eif4a1, Chmp2b,
Cyb5d2, Ntrk2, Xkr9, Cops7a, Cd52, Angpt1, Pax5, Zfp41, Fgfr4, Trim39, Dapl1, Mboat2, Ccna2, Rimkla, Zfp809, Mybl2, Mlip, Aoc2, Ces4a, Apobec1, Cdk5r1, Kctd12, Gldn, Taf5, Gpr55,
Cox16, Plpp5, Irf4, Apex2, Pmepa1, Rnf122, Sstr2, Wdr36, Elavl4, Toe1, Map3k6, Tsc22d1, Epb42, Zfp1004, Sirt3, Orc6, Phtf2, Elavl2, Mus81, Arpp19, Gosr2, Has1, Hdac1, Stxbp6, Cdcp1,
Tsnaxip1, Cdk18, Traf2, Nat8f1, Fgf3, Ctxn1, Cdh22, Pou2af3, Zfp791, Zc3h11a, Rinl, Mettl26, Pkdrej, Sec61g, Kcnq3, A530064D06Rik, 4930544G11Rik, Xpo6, Chmp5, Lrp6, Sult6b1, Ddx19b, Trappc1, Or5p73, Tmub1,
Zbtb8b, Hba-x, Pafah1b1, Aanat, Slc4a7, Ifngr1, Hnrnph2, Bach2, Dffa, Chka, Gucy1b2, Or6f2, Papss1, Slc24a2, Itga8, Fry, Shpk, Jcad, Brd8, Mms19, Wnt8b, Cib2, Zfp184, Krt90, G6pc3,
Syt6, Wdr76, P2rx4, Sowahb, Khdc4, Tent2, Gm10762, Gdnf, Dcst1, Top3a, Tnfsf4, Sh3bgrl2, Or2v1, Med22, Cbx6, Ndc1, Ralb, Glrx, Nhsl2, Corin, Trbj2-2, Pml, Gpr160, Tbc1d16, Fnbp1,
Atxn7l2, Gyg1, Tmem50a, Kcna2, Kctd9, Osbpl1a, Eml2, Rps6ka6, Camk2d, Scn8a, Fbxl12, Ky, Tmc6, Sun2, Zfp513, Ccnl2, Pcdhga9, Zfp335, Tceal8, Bub3, Ube3c, Mmel1, Pik3r5, Sh3bp4, Nat8f4,
Hpse, Fam72a, Ndufb2, Zfp957, Dtnbp1, Vcam1, 1810010H24Rik, Slc30a6, Celf5, Parp9, Ntm, Kiss1r, Hoxb8, Dcaf4, St8sia1, Tmem91, Mrpl17, Kdr, Helz2, Zfp595, Slc11a1, Polb, Slc9a9, Kcnj10, Nms,
Ccdc78, Trav6d-3, Lrp12, Adss2, Rnf44, Pyurf, Acta1, Gm3411, Fbxo21, Bid, Cbln2, Zmym6, Dnah6, Gorab, Tmem150c, Usp45, Morf4l1, Adck5, Dhodh, Marchf9, Xpc, Gpsm3, Gtf2a2, Rbm45, Nr2f6,
Nap1l4, Xrcc5, Serf2, Krtap5-3, A130057D12Rik, Aar2, Cyp19a1, Sh3gl1, Tph2, Nlrp1b, Crygn, Auh, Acbd3, Mfsd2b, Amigo2, Gstm5, Rgs2, Tmem19, Cyp4f14, Farsa, Htr1f, Ddx43, Calml4, Adamtsl5, Mocs1,
Slc38a6, Babam2, Col26a1, Dis3, Mon1a, Ccdc71, Tst, Rcsd1, Atp1b3, Gad1, Enc1, Kbtbd4, Edem1, Rnf128, Polr3c, Phf7, Klhl40, Pate2, Zfp365, Psmb9, Qrsl1, Rrp1b, Trav12-3, A930003A15Rik, Hhex,
Spp1, Shisa4, Atp11a, Osbpl7, Ptafr, Cldn11, Chaf1a, Dmap1, Eif3a, P4htm, Lrfn2, Ccdc125, Twsg1, Polr2l, Brme1, Dnmbp, Rbms1, Naa60, Adrb2, Fth1, Mettl1, Ugt1a6a, Tbata, Lrrc1, Cdk17,
Zbtb3, Sdhaf1, Aspdh, Ece1, Abcf1, Ppp2r5e, Selenon, Miip, Ubn1, Grcc10, Triqk, Arid4a, Gm21974, Neto2, Prr3, Vta1, Gpt2, Slco1a5, Septin11, Rapgef6, Abcc9, Nadsyn1, Melk, Scp2d1, Arr3,
Apobr, Sdhb, Slc12a2, Ssna1, Sox7, Gtf2h2, Recql5, Bnc1, Stom, Samd8, Shank1, Nup58, Mcm3ap, Pbx2, Sgpl1, Shc2, Hmga2, Stub1, Lef1, Srsf7, Fbxw24, Prss57, Prr11, Agr3, Ska1,
Grap2, Ap2b1, Adamts5, Pou2f2, Dand5, Xylt2, Tlcd2, Ndufaf1, Ecrg4, Ckmt1, Cfap74, Taf1a, Serpinb9c, Helq, F5, Akna, Krabd3, Plce1, Pram1, Adgre4, Stard6, Fkbp15, Ttc19, Lag3, Gm5617,
Cdkl1, Col12a1, Map9, Plekhm1, Batf2, Rgs8, Zfp46, Recql4, Ttc39a, Nipsnap2, Zfp607b, Bhlhe40, Pdxk, Tbl1x, Cops6, Rnf181, Scarb2, Acsbg1, Zfp646, Vps37b, Crtac1, Cerkl, Pfdn6, Slc35a5, Tigar,
Esm1, Slc31a1, Slc38a1, Lmo4, Ccdc69, Trabd2b, Pgam1, Neurog3, Fut7, Ghitm, Ciart, Tex19.2, Chrac1, Ufl1, Gm7324, Ddr2, Tmod3, Asb3, Lkaaear1, Flna, Por, Alg10, Gm9776, Ldaf1, Polr1e,
Amd1, Or2t43, Rbm8a, Rab18, Ube2c, Arhgdia, Borcs5, Agmat, Sox30, Cypt15-ps, Asl, Gm17268, Zdbf2, Rbm38, Rpl13, Mbtd1, Upk1b, Rnf152, Arhgap25, Tmem140, Pigl, Cntnap3, Sft2d1, Mob1b, Dok2,
Cdk5rap2, Kazn, Alx4, Enkd1, Eif3g, Gm5148, Slc36a2, Ccnf, Zeb1, Smim12, Cnot9, Miga1, Ptger1, M6pr, Vmn1r27, Exoc2, Ctr9, Smok2a, Lbx1, Zfp319, Tsga10ip, Cic, Gaa, Igkv1-132, Phf5a,
Adi1, Med14, Ogg1, Chmp1a, Aldh4a1, Arhgap1, Pde6d, Cd101, Dyrk4, B3galt5, Zfp663, Mthfs, Fgf18, Rlim, Apobec2, Src, Itk, Rbbp9, Nsd2, Vsx2, Helt, Syna, Pofut1, Ginm1, Or9i14,
Ifna14, Insig2, Cep350, Fen1, Hsd3b2, Igkv2-112, Gm2174, Dcakd, Slc6a6, Tedc1, Defb26, Atg7, Exoc1, Faah, Rcor2, Dcps, Smim24, Mrpl30, Klhdc2, Hmgb1, Cnih4, Dbi, Uqcrc2, Epha10, Pus7l,
Ttc17, Tas2r131, Slc1a7, Atp8b5, H2az1, Esam, Gab1, Zfp947, Pax9, Cln3, Ubqln2, Isy1, Noc4l, Abr, Pgap1, Inpp5k, Csnk2a1, Ankib1, Hmga1, Kcnh1, Pms1, Med19, Angptl8, Lrrc43, Tm9sf1,
Casp9, Sh3bgr, Ric3, Gpr31, Cacna1g, Lrwd1, Samt2b, Zfp667, Actn1, Lemd1, Msmb, Zfp64, Fgf10, Cox7a2l, Ndufs5, Aen, Il20ra, Chpt1, Med29, Jpt1, Cnot8, Vamp3, Hba-a1, Rb1, Klhl26,
Pxk, Rpl7l1, Tafa2, A630095N17Rik, Xbp1, Bcap29, Trip6, Supt16, Gm10384, Or8b12b, Smpd1, Dnhd1, Pik3r4, Oaz1, Cbl, Ankrd33b, Tnfsf10, Edil3, Bcat2, Nrg3, Cpeb4, Sccpdh, Masp2, Mdm4, Mrto4,
Cpd, Dlx4, Nsg2, Rab20, Gck, Defb46, Zfp451, Ncoa5, Traf4, Rnf227, Icam4, Ccdc150, N4bp2l1, Crk, Sall3, Slc22a4, Muc5b, Frem2, Fate1, Rps4x, Mamdc2, Tmem131l, Cfap100, Prelid3b, Crlf2,
B230217C12Rik, Neil3, Gramd1c, Tti1, Mia2, Caskin1, Boc, Slc66a2, Gins1, Prox1, Lad1, Slc25a38, Mogat1, Cers3, Pitrm1, Tusc3, Gabrg1, G6pdx, Tia1, Syndig1l, Pnpt1, Otulinl, Trim17, Isl1, Ikbkg,
Iglc2, Msmo1, Serpinb1a, Sap30l, Ech1, Prop1, Pink1, Chn1, Cnksr2, Tspan3, Calu, Lgals3bp, Gemin6, Rftn1, Klhl32, Cmc2, Pcsk1n, Dennd6a, Clec4d, Arhgap22, Svil, Grxcr1, Dnajc24, Fcna, Irs1,
Grhl3, Prickle3, Dmkn, Adrb1, Zfp369, Ddx50, Hipk1, Ankmy2, Crisp3, Sh2d5, A930004D18Rik, Slc16a2, Eipr1, Dcaf15, Gm20422, Ssbp2, Pabpc4, Best1, Serp1, H2-Ob, Cep85, Atg2b, Arsg, Csnk1d, Copg1,
Rps18, Fermt2, Ak3, Garin1b, Chd8, Rhbdf2, Ctsw, Inppl1, Rhobtb1, Eif4e, Scamp5, Slc6a8, Tektl1, Pmm2, Tes, Tex9, Klrd1, Elp3, Clcn6, Jund, Apeh, Slc38a7, Zfyve16, Dnmt1, Rsbn1l,
Tspo, Rps21, Cdipt, Ireb2, Slamf1, Rbm28, Zfp976, Ube2l6, Slx1b, Mylk, 4930519P11Rik, Sptan1, Atp5f1e, Cops7b, Dffb, Appl2, Gm5916, Sorcs2, Tnfaip8l1, Ccne1, Lin54, Pggt1b, Stam2, Tmem239, Sem1,
Sqle, Otoa, Poglut1, Wsb1, Ms4a19, Zfp467, Adnp2, Fbxo32, Ebi3, Or51ah3, Tpst2, Nol8, Zfp729a, Rgl2, Wnt1, Actg2, Zfp664, Edc4, Ttll3, Gm5111, Polr1b, Lcmt1, Smad3, Hvcn1, Ttpal,
Dhx16, Epb41, Tat, Snu13, Clec4n, Eef1d, Tmem209, Etv1, Tmbim7, Hdc, D5Ertd579e, Abhd16a, Fastk, Tpd52, Bicd2, Churc1, Flnb, Cfap157, Ss18l1, Cd8a, Zc3h12c, Nmt1, Cd59b, Il27ra, Tmem186,
Ppp1r3f, Cacna1e, Zfp2, Rnd2, Tas2r119, Flvcr2, En1, Ckap2, Slc26a6, Ackr3, Aqp11, Psmd9, Traj7, Galnt15, Slc9a5, Cltb, Runx1t1, Trp53bp1, Slc25a3, Soat1, Mtmr1, Tmem9, Ttc38, Ahnak2, Asb6,
Gdpd5, Svop, Zxdc, Ring1, Pin4, Rpap3, Perm1, St14, Fmo3, Il17re, Cfap251, Fhl2, Usp16, Atp8a2, Mapk15, Cyp2d9, Ttc23, Mbd2, Erc1, Grik2, Lgals8, Afg2a, Chordc1, Golga4, Serp2,
Dynlrb2, Chga, Rhov, Cript, Cd200r1l, Mcph1, Tcf7l2, Dis3l2, Tmem198b, Lman1, Fgfr1, Ndufaf2, Areg, Gm20547, Eif2ak1, Dipk1a, Ell, Pate11, Coq4, Irgm1, Fam135a, Vma12, Traj57, Epn3, Tafa4,
Upk2, Ston1, Mlph, Pdf, Cracd, Chd9, Sart3, Erfe, Inha, Tamm41, Tgfbrap1, Iqcf3, Zfp953, Gm44503, Zfp566, Noc2l, Raver2, Focad, Pax1, Tmem25, Exosc9, Hace1, Mrgbp, Ly96, Eif2b2,
Rbbp5, Urb1, Twist1, Zfp296, C1qtnf7, Znhit3, Ptp4a3, H1f1, Cish, Egln3, Plppr4, Ltn1, Gm28041, Rilp, Aga, Kif16b, Gsg1, Pomgnt1, Macroh2a2, Cetn1, Sgsm3, Dipk2a, Dph6, Fadd, Ccdc34,
Marchf11, Mysm1, Prph2, Tcaim, Ing2, Spmip7, Lmo2, Shc4, Tent4b, Rgcc, Tmed2, Srsf9, Pdia5, Slc44a5, Tut1, 2310034G01Rik, Dapk2, Prkaa2, Mmp7, Trim26, Snx24, Plau, Rhot1, Scnn1g, Gon4l,
Ebf3, Tacc2, Tcaf2, Rpl35, Mier1, Rbm47, Cct7, Tdo2, Inafm2, Npy6r, Lbh, Dtx4, Eif2ak3, Slirp, Ezh2, Slc35b3, Mypop, Lims1, Gm11111, Pif1, Gabrb1, Preb, Psmd12, Rab2a, Meig1,
Zfp512b, Prl2b1, E130114P18Rik, Slain1, C1qtnf6, Chrnb1, Ino80c, Ccar1, Smarcal1, Itpr2, Thra, Specc1, Kpna6, Zscan21, Lyrm7, Thyn1, Styk1, Narf, Ankhd1, Espnl, Lrrc27, Tent5a, Zfp354a, Pth1r, Ints7,
Rab7, Otud4, Chit1, Slc30a7, Pdap1, Pfkfb1, Rhbdd2, Nucb2, Slc16a5, Plat, Dnm2, Mmp9, Gucy2c, Fut8, Vmp1, Grik3, Cela2a, Arhgef37, Or11a4, Wnt10b, Sf3b4, Phip, Shc3, Maco1, Srek1ip1,
Nifk, Bcar1, Spcs3, Parp4, Fgd4, Hoxa7, Foxq1, Tmem51, Akr7a5, Ccni, Ccdc40, Comt, Col4a5, Hivep1, Ighj2, Lypd6, Niban3, Ly75, Adgrg3, Cdkl5, Dclre1a, Pcdhb4, Foxred1, Hrh2, Tpmt,
Cox7a2, Stk26, Ca12, Ganc, Cby1, Sema3c, Cry1, Ap3b2, Ndufa10, Maskbp3, Ap1g1, Mettl4, Cimip3, Ms4a8a, Ipmk, Actr1a, Actg1, Nmb, Stam, Inip, Or5d16, Arl5c, Itgb1bp1, Akap8l, Rpf1,
Prps1l3, Itgb6, Rhpn2, Myl2, Ptpn22, U2af1l4, Neurl1b, Jakmip2, Gsdmd, Hsd17b7, Cutal, Kcnk15, Duoxa2, Lsamp, Tmem232, Spag1, Atp5f1c, Fbxo33, Gm27029, Pold4, Cldnd1, Dmrtb1, Prnd, Gak, H2ac20,
Pik3ap1, Ubald1, Prkcg, Snrpg, Tubd1, Gm21992, Gpr162, Zfp952, Slc25a15, Fpgs, Tsacc, Snhg16, Ggps1, Plekha1, Hsd17b3, Ptma, Ankrd44, Creb5, Rgs11, Dyrk3, Dclre1b, 2510039O18Rik, Ttc39c, Bcl2a1c, Cfi,
Slc4a2, Gar1, Bdnf, Polr2c, Fbxo46, Ptbp1, Usp33, Ap1g2, Kcnh6, Mrpl23, Gid4, Prrg1, Rnasel, Alox8, Ndrg3, Lonp1, Trip13, Mphosph6, Slc7a15, D030025P21Rik, Arhgef17, Iffo1, Apob, Ube4b, Vmn2r118,
Mllt11, Kpnb1, Zbtb33, Gbe1, Bcr, Akt1s1, Stxbp4, Meltf, Pus1, Lrrc38, Mbd4, Ighv1-4, Pus3, Prim2, 1700012A03Rik, Reep2, Wfdc17, Zfp661, Nmur2, Spmip8, Tagln2, Aak1, Parp2, Xkr5, Vcpip1,
Asb1, Bms1, Tns2, Pim3, Hk1, Tbc1d10b, Magi2, Pcmtd1, Sox10, Jmjd1c, H2-Q4, Txndc15, Npnt, Serpind1, Akr1c12, Sun3, Hgd, Mpo, Fut1, Cyp4f16, Cd2bp2, Zkscan6, Mgll, Polr2a, Dcaf8,
Zfp329, Tasp1, Rin2, Dhrs1, Diablo, Sox4, Clca2, Or56a41, Kcnip4, Qpct, Tdrkh, Tnrc18, Fam78b, Rrm2, Zfp784, Tbck, Mlh1, Eif3j2, Secisbp2, Pdia4, Tmem268, Rpl37, Or5m3b, Tlr11, Mgat4a,
Heatr5b, Fbxo47, Myo1b, Prss34, Amot, Itsn2, Sbno2, Cped1, Rsph3b, Nrn1, Flt4, Ranbp10, Ak2, Zfp219, Gtpbp10, Ifi211, Lipt2, Erbb4, Npff, Hbs1l, Lrfn3, Spire1, Gusb, Plod2, Atf3,
Slc12a4, Il9r, Serpina3i, Hivep3, Thtpa, H13, Kif13a, Bcl2a1d, Fgf6, Bcl2l11, Zfp207, Htr1a, Usf2, Mrps35, Raf1, H2bc18, Lrrc36, Cdc20b, Slurp1, Gm266, Lpar5, Mak16, Matn3, Morn3, Ubtfl1,
Zfp729b, Pcdhb19, Epg5, Fbxw5, Npm3, Ifitm7, Hectd1, Mast1, Cd200r3, Cdc42bpg, Dipk1b, Smpdl3a, Slc25a13, Itga2, Pde4c, Slc12a7, Glrx3, Skap1, Ubr2, Pdss2, Tmx4, Fam184b, Tyw2, Kazald1, Dlx1,
Ppif, Zkscan3, Il17rd, Slc39a2, Trim35, Gpr39, Cxcr3, Mtmr14, Syt11, Apaf1, Gm128, Ppfia2, Gpam, Tnnc1, Derl2, Zfp105, Ctbp2, Gtpbp4, Efcab3, Spc24, Enpp6, Prpsap2, Hoxd1, Krtap12-23, Emc6,
Grik4, Tekt5, Pkm, Zfp819, Tpr, Rhoh, Atp5mk, Npy, Fitm2, Tma16, Tnfsf14, Lgals2, Patj, Cttn, Gm10735, Paip1, Nr1h3, Batf3, Ighv13-2, Cilp2, Strip1, Plscr2, Sp6, Maoa, Gm20517,
B4gat1, Dmrta1, Calm5, Ankzf1, Commd8, Galnt7, Syf2, B9d1, Htr1b, Wdr77, Ipo4, Nova1, Dph3, Or5b111, Prss39, Traf3ip2, Mb21d2, Pagr1b, Or8j3c, Gcdh, Acap2, Yme1l1, Gm20379, Fbp2, Tmem74b,
Lbp, Ly9, Scarf1, Esp1, Coro1c, Il17d, Tnks2, Apela, Fam43a, Defb10, Cavin3, Prap1, Fibp, Bpifa3, Lrriq1, Zfp990, Mterf3, Sla, Cdca7, Fundc1, Bcl3, Setd1b, Msantd2, Lrrc28, Cxadr,
Ncoa2, Spry4, Setd6, Adamts3, Prkd2, Prss42, Pkp4, Rdm1, Slc8a2, Pfdn1, Nexmif, Ppox, Creb3l3, Tmprss13, Cpsf4, Fev, Trim47, Coro2a, Shisa9, Stx4a, Gm10840, Phf21b, Gcnt3, Tlcd3a, Tmbim4,
Cab39l, Pla1a, Cngb1, AK157302, Serpina3b, Hsp90b1, Hook1, Ddx42, Gpr75, Padi3, Dhx29, Zmiz1, Nipbl, Niban1, Dnajb5, Tcf19, Rmp64, Cdh2, Rfx2, Kat14, Tmem229b, Rragb, Zscan25, Tmem150a, Tas1r1,
Lgi3, Zhx3, Ftsj1, Misfa, Nuak1, Snw1, Thap2, Rab28, Cdh16, A830005F24Rik, Bank1, Larp7, Zfp141, Ctnnbl1, Stxbp3, Pex10, Gamt, Ticrr, Mlana, Pank2, Fam120a, Enho, Efcab11, Malt1, Ctsh,
Cdkn2a, Srsf6, Pag1, Or8g21, Khdrbs2, Acp4, Gm10718, Abhd13, Vps37d, H2-K1, Rc3h2, Trim29, Gm20538, Slit3, Paqr3, Taf6, Wipf3, Gatad2b, Smad5, Il36a, Sidt2, Pum1, Mettl5, Ripply3, Kif3b,
Rad21, Chst2, Scgb2b27, Csnk1g3, Rfx4, Tlx3, Dph5, Tk2, Tspan13, Adgra2, H2ac11, Acoxl, Aimp2, Zfp945, Hdlbp, Nkain1, Or5b109, Daam1, Sugp2, Atg4a, Pik3r3, Klhl18, Inhba, Gm17078, Nme1,
Slc16a6, Fer1l4, Pold2, Atp10a, Fkbpl, Fgfr1op2, Ube2e3, Plcg2, Zkscan17, Acsl1, Arfgef3, Mr1, Lao1, Kat5, Etnppl, Pigq, Sp7, Wdr5b, Npffr1, Hnrnpf, Stard9, Khdc3, Lsm8, Kctd20, Hdac6,
Crabp1, Dgcr8, Khsrp, Btf3, Gsta5, Smc6, Tma7, Cnpy2, Smg1, Ipo11, Cenph, Gpx1, Six4, Rbl1, Kcp, Uhmk1, Mtnr1a, Rap2c, Capns1, BC106179, Slc67a2, Atf2, Ciao1, 4933406P04Rik, Sorbs2,
Cep70, Vat1, Hs6st2, Tmem131, Gpr141b, Vmn2r54, Rhob, Ica1l, 1700013G24Rik, Drd3, Gm28539, Gdpd4, Spata2, Wnk4, Plk3, Sack1a, Camk2a, Nrsn1, Rad52, Slc25a20, Erg28, Lynx1, Rab3b, Mrap2, Ube2j2,
Metap1, Xkr7, Slc1a1, Lrrc8b, Trim7, Tspan9, Gne, Bace2, Iftap, Dennd11, Fermt3, 2310033P09Rik, 9030612E09Rik, Ensa, Degs1, Atp4a, Ddx27, 4930524J08Rik, Nelfb, Usp15, Myrf, Washc5, Gga2, Trpc4ap, Smad7,
Zfp82, Zmat1, Orc1, Or6c74, Bivm, Suco, Pik3c2g, Gabrr2, Arl2bp, Pcdh11x, Gpatch8, Akirin2, Nxpe4, Amdhd1, Gm21954, Cdk14, C3ar1, Cimap2, Dph1, Plpp2, Parpbp, Rchy1, Mpzl1, Zfp24, Pik3r2
